# diastolic

Organism: Homo sapiens
Source: Harmonizome dataset GeneRIF Biological Term Annotations
Set type: biological term
Association: gene-biological term associations from literature-supported statements describing functions of genes
Measurement: association by literature curation

Genes (97):
- ACE (angiotensin I converting enzyme)
- ACE2 (angiotensin converting enzyme 2)
- ADD1 (adducin 1)
- ADD3 (adducin 3)
- ADIPOQ (adiponectin, C1Q and collagen domain containing)
- ADRA2B (adrenoceptor alpha 2B)
- ADRB1 (adrenoceptor beta 1)
- ADRB2 (adrenoceptor beta 2)
- AGT (angiotensinogen)
- AGTR1 (angiotensin II receptor type 1)
- ALAD (aminolevulinate dehydratase)
- ALDH1B1 (aldehyde dehydrogenase 1 family member B1)
- AOC3 (amine oxidase copper containing 3)
- APLNR (apelin receptor)
- APOE (apolipoprotein E)
- AVP (arginine vasopressin)
- AVPR1A (arginine vasopressin receptor 1A)
- BDKRB2 (bradykinin receptor B2)
- CAMK2D (calcium/calmodulin dependent protein kinase II delta)
- CASQ2 (calsequestrin 2)
- CCL2 (C-C motif chemokine ligand 2)
- CCN2 (cellular communication network factor 2)
- CDKN2B-AS1 (CDKN2B and CDKN2A antisense cis and trans regulatory RNA 1)
- CRP (C-reactive protein)
- CSF3 (colony stimulating factor 3)
- CYBA (cytochrome b-245 alpha chain)
- CYBB (cytochrome b-245 beta chain)
- CYP11A1 (cytochrome P450 family 11 subfamily A member 1)
- CYP11B2 (cytochrome P450 family 11 subfamily B member 2)
- CYP4A11 (cytochrome P450 family 4 subfamily A member 11)
- DRD4 (dopamine receptor D4)
- EDN1 (endothelin 1)
- EDNRA (endothelin receptor type A)
- F7 (coagulation factor VII)
- FABP3 (fatty acid binding protein 3)
- FTO (FTO alpha-ketoglutarate dependent dioxygenase)
- GCG (glucagon)
- GNAS (GNAS complex locus)
- GNB3 (G protein subunit beta 3)
- GRK2 (G protein-coupled receptor kinase 2)
- GRK3 (G protein-coupled receptor kinase 3)
- HSD3B1 (hydroxy-delta-5-steroid dehydrogenase, 3 beta- and steroid delta-isomerase 1)
- IL10 (interleukin 10)
- IL10RA (interleukin 10 receptor subunit alpha)
- IL17A (interleukin 17A)
- IL17RA (interleukin 17 receptor A)
- IL6 (interleukin 6)
- INSR (insulin receptor)
- KCNJ1 (potassium inwardly rectifying channel subfamily J member 1)
- KCNMB1 (potassium calcium-activated channel subfamily M regulatory beta subunit 1)
- LEP (leptin)
- LGALS2 (galectin 2)
- MADD (MAP kinase activating death domain)
- MC4R (melanocortin 4 receptor)
- MDK (midkine)
- MIR325 (microRNA 325)
- MMP3 (matrix metallopeptidase 3)
- MMP7 (matrix metallopeptidase 7)
- MMP9 (matrix metallopeptidase 9)
- MTHFR (methylenetetrahydrofolate reductase)
- MTR (5-methyltetrahydrofolate-homocysteine methyltransferase)
- MUC16 (mucin 16, cell surface associated)
- MYBPC3 (myosin binding protein C3)
- NOS3 (nitric oxide synthase 3)
- NPPA (natriuretic peptide A)
- NPPB (natriuretic peptide B)
- NPR3 (natriuretic peptide receptor 3)
- NR3C2 (nuclear receptor subfamily 3 group C member 2)
- PCSK1 (proprotein convertase subtilisin/kexin type 1)
- PLN (phospholamban)
- POMC (proopiomelanocortin)
- PPARA (peroxisome proliferator activated receptor alpha)
- PPARG (peroxisome proliferator activated receptor gamma)
- PPARGC1A (PPARG coactivator 1 alpha)
- PVALB (parvalbumin)
- REN (renin)
- RYR2 (ryanodine receptor 2)
- SCNN1B (sodium channel epithelial 1 subunit beta)
- SELE (selectin E)
- SERPIND1 (serpin family D member 1)
- SHBG (sex hormone binding globulin)
- SOCS3 (suppressor of cytokine signaling 3)
- SPP1 (secreted phosphoprotein 1)
- STC1 (stanniocalcin 1)
- TBX5 (T-box transcription factor 5)
- TGFB1 (transforming growth factor beta 1)
- TIMP1 (TIMP metallopeptidase inhibitor 1)
- TNF (tumor necrosis factor)
- TNFRSF11B (TNF receptor superfamily member 11b)
- TNNC1 (troponin C1, slow skeletal and cardiac type)
- TNNI3 (troponin I3, cardiac type)
- TNNT2 (troponin T2, cardiac type)
- TP53 (tumor protein p53)
- TTN (titin)
- UCN (urocortin)
- UCN2 (urocortin 2)
- UMOD (uromodulin)
